Organism: Dictyostelium discoideum
Source: Gene Ontology annotations
Aspect: molecular function
Evidence codes: IBA biological aspect of ancestor

Genes annotated directly (1):
- jcdG (cupin region-containing protein): enables, IBA

Further genes annotated to more specific terms (1):
- rbbB (ARID/BRIGHT DNA binding domain-containing protein)

GO term: histone H3K4 demethylase activity
Catalysis of the removal of a methyl group from a modified lysine residue at position 4 of the histone H3 protein.
Identifier: GO:0032453
Synonyms: histone demethylase activity (H3-K4 specific); histone demethylase activity (H3K4-specific); histone H3-K4 demethylase activity; histone H3-methyl-lysine-4 demethylase activity
Parent terms: is a histone H3 demethylase activity
Child terms with annotated genes: histone H3K4me/H3K4me2/H3K4me3 demethylase activity (2)
